Organism: Homo sapiens
Source: Enrichr library Rummagene kinases
Set type: gene sets mined from supplementary tables of open-access papers
Resource: https://rummagene.com/

Genes (40):
- ADAMTS9 (ADAM metallopeptidase with thrombospondin type 1 motif 9)
- ALOX12 (arachidonate 12-lipoxygenase, 12S type)
- ARMCX5 (armadillo repeat containing X-linked 5)
- CAAP1 (caspase activity and apoptosis inhibitor 1)
- CDH1 (cadherin 1)
- CEP55 (centrosomal protein 55)
- COL7A1 (collagen type VII alpha 1 chain)
- CTSB (cathepsin B)
- DKK4 (dickkopf Wnt signaling pathway inhibitor 4)
- DSC3 (desmocollin 3)
- ENPP7 (ectonucleotide pyrophosphatase/phosphodiesterase 7)
- ESYT2 (extended synaptotagmin 2)
- FGF8 (fibroblast growth factor 8)
- FZD10 (frizzled class receptor 10)
- FZD7 (frizzled class receptor 7)
- GJB2 (gap junction protein beta 2)
- HJURP (Holliday junction recognition protein)
- KLC4 (kinesin light chain 4)
- KRT19 (keratin 19)
- KRT7 (keratin 7)
- LCN2 (lipocalin 2)
- LSP1 (lymphocyte specific protein 1)
- LZTS1 (leucine zipper tumor suppressor 1)
- MMP10 (matrix metallopeptidase 10)
- MSRB3 (methionine sulfoxide reductase B3)
- NIPBL (NIPBL cohesin loading factor)
- PARN (poly(A)-specific ribonuclease)
- PROM2 (prominin 2)
- RHOA (ras homolog family member A)
- SERPINB3 (serpin family B member 3)
- SERPINB4 (serpin family B member 4)
- SLC1A5 (solute carrier family 1 member 5)
- STARD3 (StAR related lipid transfer domain containing 3)
- TNFRSF10A (TNF receptor superfamily member 10a)
- TNFRSF10B (TNF receptor superfamily member 10b)
- TNFRSF10C (TNF receptor superfamily member 10c)
- TNFRSF10D (TNF receptor superfamily member 10d)
- TP53 (tumor protein p53)
- UIMC1 (ubiquitin interaction motif containing 1)
- YAP1 (Yes1 associated transcriptional regulator)

Gene set: PMC4461353-pone.0129474.s001.docx-0-MET MET
Study: PMC4461353
